PMC4165364-13059 2014 406 MOESM5 ESM.xls-Supp Dataset 1-SUPPLEMENTARY DATASET 1 AML3 AzaC SigDiff 1147 Note To Reviewers - View These Files As Xls RUNX2
Homo sapiens, Enrichr library Rummagene transcription factors

Study: PMC4165364
Set type: gene sets mined from supplementary tables of open-access papers
Resource: https://rummagene.com/

Genes (1125):
ABHD15, ABHD4, ABRACL, ACOT1, ACOT2, ACOT7, ACP3, ACTA2, ACTR1B, ACVRL1, ADAM28, ADAM9, ADAMTS5, ADAMTSL4, ADAR, ADCY7, ADGRA2, ADGRG5, ADNP2, ADPRH, ADSS1, AFF1, AGO2, AGPAT3, AKNA,
AKR7A2, AKR7A3, AKR7L, ALCAM, ALDH1L2, ALG3, ALOX5AP, ALPK3, ALYREF, AMPD2, ANAPC1, ANKH, ANLN, ANPEP, ANTXR2, ANXA1, ANXA5, AOAH, AP1S2, APAF1, APBB1IP, APCDD1, APLN, APOL1, APOL2,
ARFGEF3, ARHGAP11A, ARHGAP18, ARHGAP25, ARHGAP44, ARHGEF16, ARHGEF18, ARHGEF3, ARHGEF40, ARID2, ARID5B, ARL8A, ARMCX5-GPRASP2, ARMH1, ARPC5, ARRDC3, ASAH1, ASPM, ASPNAT, ASS1, ASXL2, ATAD2, ATAD5, ATF5, ATP10A,
AURKC, AXL, B2M, B3GALT6, BANK1, BARX1, BATF3, BCL6, BCL9, BCOR, BDP1, BEND5, BHLHE40, BIK, BIRC6, BLM, BLVRA, BMF, BMP8A, BMP8B, BMS1, BNIP3, BRI3, BRIP1, BST2,
BTBD2, BTBD6, BTG1, BTG2, BUB1B, C3, CA2, CACNB3, CAD, CALB2, CAMK1D, CAMSAP1, CAPG, CAPN2, CARS2, CASP4, CASP5, CBX2, CCDC106, CCDC124, CCDC127, CCDC69, CCDC86, CCDC9B, CCNA1,
CCNA2, CCND1, CCNF, CCNH, CCNT1, CCR2, CD109, CD163, CD226, CD244, CD300A, CD36, CD38, CD70, CD82, CD86, CDC20, CDC25A, CDC42EP1, CDC42EP4, CDC45, CDC50A, CDC6, CDCA7, CDH2,
CDK12, CDK13, CDK18, CDKN1A, CDKN2A, CDKN2C, CELSR1, CENPS, CENPS-CORT, CENPV, CENPX, CEP162, CERCAM, CES3, CFH, CGNL1, CHI3L1, CHID1, CHMP5, CHST2, CIP2A, CKAP4, CKB, CKM, CLSPN,
CLUH, CMBL, CMPK2, CMTM6, CMTR1, CMYA5, CNDP2, CNOT12, CNR1, CNRIP1, COL15A1, COL1A2, COL23A1, COL6A1, COL9A2, CPLX1, CPM, CPNE8, CPXM1, CREBZF, CRISPLD1, CRYBG1, CSNK2A2, CSRNP1, CST3,
CSTA, CSTF2T, CTBP2, CTCF, CTNNAL1, CTSB, CTSS, CTTNBP2NL, CUL1, CXCL11, CXCR4, CXXC5, CYB5R2, CYB5R4, CYBB, CYBRD1, CYLD, CYTH4, CYTIP, DAAM1, DAB2, DAPP1, DAZ1, DAZ2, DAZ3,
DAZ4, DAZL, DCHS1, DDIAS, DDX21, DDX39A, DDX46, DDX60, DECR1, DEF6, DENND1A, DHX33, DHX58, DIPK2A, DLL1, DLX3, DLX4, DMXL2, DNAAF5, DNASE2, DNER, DOCK6, DPY19L2, DPY19L2P1, DPY19L2P2,
DRAP1, DSC2, DTX3L, DTX4, DUS1L, DUSP4, DUSP6, DYNC2H1, EBP, EDA2R, EDEM2, EEF1A1, EEF1A1P5, EEF1A2, EGLN1, EGR1, EIF2AK2, EIF4A2, EIF4A3, EIF5, EIF5A2, EIPR1, ELK4, EMB, EMILIN1,
EMP3, ENC1, ENDOD1, ENHO, ENO2, EOMES, EPAS1, EPB41L2, EPB41L3, EPHA3, EPHB4, EPSTI1, ERG, ETS1, EVA1B, EVI2A, EVI2B, EXOC3, FAH, FAM110B, FAM20C, FANCD2, FANCI, FARP2, FASN,
FBF1, FBRSL1, FBXO31, FBXO6, FCGR2A, FCGR2B, FCGR2C, FEM1B, FERMT2, FEZ1, FGD3, FGF11, FGFR1, FGFRL1, FGL2, FGR, FHL3, FIG4, FILIP1L, FIZ1, FKBP10, FKBP4, FLT3, FMNL1, FN1,
FOS, FOSL2, FOXM1, FOXP4, FRY, FSCN1, FUCA1, FURIN, FYTTD1, FZD1, FZD6, G0S2, GAA, GAB2, GAB4, GABARAP, GAL, GALC, GALK1, GALNT12, GAMT, GARS1, GASK1B, GATA2, GBP1,
GBP2, GBP3, GCA, GCLC, GCNT1, GDF1, GEMIN5, GGT7, GINS1, GINS4, GJA1, GJC1, GLIPR1, GLRX, GM2A, GMPR, GNG11, GNG4, GNS, GPAT2, GPCPD1, GPNMB, GPR68, GPR84, GPRASP2,
GPT2, GPX7, GRIN2D, GRN, GSN, GSPT1, GTF2H3, GTF2IRD1, H1-0, H1-2, H2AZ1, H2BC13, HACD2, HACD4, HAL, HDAC9, HEATR1, HECA, HELZ2, HENMT1, HERC6, HERPUD1, HEXB, HINT3, HK2,
HLX, HMGCS1, HMOX1, HNRNPAB, HOXA13, HPSE, HSD11B1, HSD17B11, HSPA1A, HSPB6, HTATIP2, IARS2, ID1, ID2, ID3, IER5, IER5L, IFI27, IFI27L1, IFI27L2, IFI30, IFI35, IFI44, IFI44L, IFIH1,
IFIT1, IFIT1B, IFIT2, IFIT3, IFITM1, IFITM2, IFITM3, IFNGR1, IFNGR2, IFRD1, IGF2BP2, IGFBP3, IGFBP5, IGSF10, IKZF1, IL10RA, IL16, IL17RA, IL7R, IMP4, IPCEF1, IPO11, IPO4, IPO5, IQSEC2,
IRF5, IRF7, IRS1, IRS2, ISG15, ISL2, ISLR, ITGA7, ITGB7, ITM2C, ITPR3, JADE2, JAG1, JAG2, JAK2, JMJD4, JUN, JUNB, KAT2B, KATNAL2, KBTBD8, KCNE3, KCNK13, KCNMB1, KCTD12,
KDM3A, KDM8, KHDRBS2, KIAA1549, KIF11, KIF14, KIF15, KIF17, KIF1C, KIFC3, KLF10, KLF13, KLF4, KLHL18, KLHL3, KNTC1, KPNA2, KPNB1, KRT18, LAP3, LAPTM4A, LAPTM4B, LAT, LETM1, LGALS1,
LGALS3, LGALS3BP, LGALS9, LGALS9B, LGALS9C, LIG3, LIMA1, LIMD1, LIN54, LMBR1L, LMF1, LMNA, LMO2, LMO4, LPL, LPO, LPXN, LRBA, LRG1, LRP1, LRP10, LRP5, LRRC59, LRRK2, LSP1,
LTBP3, LY6E, LY86, LYL1, LYZ, LZTR1, MAD1L1, MAD2L1, MAFB, MAGEA1, MAGEA10, MAGEA11, MAGEA12, MAGEA2, MAGEA2B, MAGEA3, MAGEA4, MAGEA6, MAGEA8, MAGEA9, MAGEA9B, MAGEB1, MAGEB2, MAGEB4, MANBA,
MAP2K1, MAP3K12, MAP4, MBD3, MBOAT7, MCEMP1, MCM6, MDFIC, MDN1, ME3, MEF2C, MELK, MEST, METTL8, MFHAS1, MGMT, MIDEAS, MIMS2, MKI67, MKX, MLST8, MMP1, MMP15, MMP2, MNDA,
MOB3A, MOCOS, MOSPD3, MPEG1, MRAS, MRPL21, MRPS34, MRTO4, MS4A6A, MS4A6E, MSRB3, MST1, MST1L, MTCL1, MTCL2, MTMR1, MTMR11, MTSS2, MX1, MX2, MYBBP1A, MYBL2, MYD88, MYL9, MYO1B,
MYO1G, NAA25, NABP2, NACC2, NAGK, NAPG, NAV3, NBR1, NCAM2, NCAPD3, NCAPG, NCAPG2, NCF2, NCOA7, NCS1, NDC1, NDRG1, NDUFA8, NECTIN4, NEFH, NEIL3, NET1, NETO2, NEU1, NEURL1,
NEXN, NFE2, NFKBIE, NGFR, NHERF1, NHERF2, NHSL3, NID1, NINJ1, NINJ2, NIPA1, NIPBL, NIPSNAP1, NLE1, NLGN2, NOCT, NOD2, NOLC1, NOM1, NOP14, NPAS1, NPC2, NQO1, NREP, NRN1,
NSD1, NUCKS1, NUDC, NUP153, NUSAP1, NXN, OAS1, OASL, OBSL1, ODC1, OLFML3, OPLAH, OPN3, ORAI2, ORC6, OSBPL11, OSMR, OSR2, OSTF1, OSTM1, P2RY2, P4HA1, PA2G4, PALM, PAPSS1,
PAQR8, PARD6A, PARP10, PARP12, PARP14, PARP9, PBK, PCDH18, PCDH9, PCOLCE, PCYOX1, PDCD11, PDE1B, PDGFA, PDGFC, PDGFD, PDK1, PDLIM1, PDLIM4, PDYN, PDZRN3, PERP, PEX14, PFAS, PFKFB4,
PFN2, PGBD5, PHB2, PHF10, PHF21A, PHGDH, PHLDA1, PIGU, PIK3IP1, PIP4P2, PIWIL4, PLA2G4A, PLAG1, PLAU, PLCG2, PLD4, PLD6, PLEKHA2, PLEKHA5, PLEKHG4, PLEKHO1, PLGRKT, PLIN2, PLK1, PLK2,
PLOD1, PLP2, PLPPR3, PLSCR1, PLXDC2, PLXND1, PNMA5, PNN, PNPLA8, POLD4, POLE, POLQ, POLR1B, POLR1E, POLR3G, POLR3GL, POLRMT, POP1, POP7, POPDC1, PPFIA4, PPFIBP1, PPFIBP2, PPIC, PPM1E,
PPM1M, PPP1R16B, PPP2R3B, PRAM1, PRDM8, PREX1, PRL, PRR11, PRTN3, PSAT1, PSMB8, PSMD1, PSME1, PTCD2, PTEN, PTGER2, PTGER4, PTGS2, PTK7, PTMS, PTPRE, PTPRU, PUS7, PYCR3, PYHIN1,
QSOX1, QSOX2, RAB11FIP1, RAB13, RAB27A, RAB33A, RAB5B, RAB6B, RAB8B, RAI1, RALGAPA2, RAP2B, RASD2, RASGRP2, RBCK1, RBL1, RBM28, RBM3, RBM47, RBM4B, RBM5, RCBTB2, RCC1, RCOR2, RCSD1,
RECQL4, RESF1, RET, REXO4, RFC3, RFTN1, RFWD3, RGS16, RGS2, RHBDF1, RHPN2, RHPN2P1, RIF1, RIGI, RIN2, RIN3, RIOK3, RLF, RNASE1, RNASET2, RNF114, RNF130, RNF145, RNF213, RNH1,
ROGDI, ROPN1L, RPP25, RPS27L, RPTOR, RRM1, RRM2, RRM2B, RRP1, RRP1B, RRP7A, RRP7BP, RSAD2, RTTN, RUNX3, RXFP1, S100A11, S100A6, S100A8, S100A9, SACK1H, SAE1, SAMD9L, SAMHD1, SASH1,
SATB1, SATB2, SC5D, SCAMP5, SCARB1, SCARB2, SCHIP1, SCPEP1, SDC2, SDCBP, SEC11C, SEMA3A, SERINC2, SERPINB2, SERPINB8, SERPINB9, SERPINF1, SERPINI1, SERTAD1, SF3A3, SFRP2, SFXN2, SGCB, SGMS1, SGSH,
SH2B3, SH2D3C, SH3PXD2B, SHFL, SHISA5, SIAE, SIDT1, SIGLEC1, SIGLEC24P, SIGLECL1, SIL1, SIPA1L3, SKAP2, SLA, SLAIN1, SLC12A3, SLC12A6, SLC16A1, SLC17A9, SLC1A3, SLC20A1, SLC25A24, SLC2A5, SLC35A1, SLC37A2,
SLC39A13, SLC39A14, SLC39A4, SLC40A1, SLC41A1, SLC44A4, SLC46A3, SLC66A1, SLC6A6, SLC6A8, SLC7A1, SLC7A2, SLC8A1, SLC9A9, SLFN5, SLIRP, SLPI, SMAD1, SMAD7, SMAP2, SMARCA2, SMARCA4, SNAI3, SNX10, SORD,
SP100, SP110, SPARC, SPATA6, SPATS2L, SPINT1, SPIRE1, SPNS3, SPOCK1, SPP1, SPTLC2, SQOR, SQSTM1, SRM, SRPK1, ST14, ST8SIA4, STAB1, STAG3, STAP1, STARD4, STAT1, STAT2, STAT5A, STING1,
STK38L, STOML2, STX7, SULF2, SUPV3L1, SYNGR3, SYNJ2, SYS1, TACC3, TAF7, TAGAP, TAL1, TANGO6, TAP1, TASOR2, TBC1D16, TBC1D24, TBC1D30, TBCD, TBL1XR1, TCOF1, TCTA, TCTN1, TEAD4, TENT2,
TENT5A, TESC, TFAP4, TFDP1, TFDP3, TFEB, TFRC, TGFA, TGFB1I1, TGFBI, TGFBR1, TGFBR2, TGIF1, THBD, THOP1, THRAP3, TICRR, TIFA, TIGAR, TIMP3, TIPARP, TLR2, TLR6, TM7SF2, TMEM167A,
TMEM181, TMEM205, TMEM229B, TMEM263, TMEM47, TMEM50B, TMEM65, TMSB4X, TMX4, TNFAIP8, TNFRSF10A, TNFRSF10B, TNFRSF10C, TNFRSF10D, TNFRSF1B, TNFSF10, TNFSF13B, TNIK, TNN, TNPO1, TNPO2, TNS2, TOM1, TOMM40, TOR1B,
TOR4A, TP53INP1, TP53INP2, TPCN1, TPM2, TPM4, TPMT, TRAF5, TRAM1, TRAP1, TREM2, TRIB2, TRIM21, TRIM25, TRIM59, TRIM65, TRIM8, TRIM9, TRIO, TRIP13, TRMT1L, TRPM4, TSPAN14, TSR1, TTC28,
TUBA4A, TWNK, TYMP, TYROBP, TYSND1, UBA7, UBE2L6, UBE2O, UBL4A, UBN1, UBXN11, UGT8, ULBP1, ULBP2, ULBP3, UNC119B, UNC5B, UNCX, UNK, UPF1, UQCC2, USP13, USP18, USP36, USP38,
USP41P, UTP20, UTP23, VASP, VAT1L, VAV2, VCAN, VKORC1L1, VLDLR, VPS41, VSIG10, WBP1L, WDFY1, WDR27, WDR36, WDR5, WDR91, WNK1, WNT3, XAF1, XPC, XPO4, XRCC2, XYLT1, YARS1,
ZBTB2, ZBTB38, ZBTB47, ZBTB7B, ZCCHC2, ZDHHC2, ZEB1, ZFP36, ZFP36L1, ZFP41, ZMIZ1, ZNF274, ZNF282, ZNF324, ZNF324B, ZNF385A, ZNF395, ZNF407, ZNF438, ZNF467, ZNF503, ZNF598, ZNF609, ZNF629, ZYX
